Erythroid progenitor cell, Fetal liver
Homo sapiens, CellMarker 2.0

Cell Ontology: CL:0000038
Papers: Comparative analysis of cell lineage differentiation during hepatogenesis in humans and mice at the single-cell transcriptome level. Cell research 2020 (PMID 32690901)
Tissue: Fetal liver
Condition: normal

Marker genes (2):
- GATA1 (GATA binding protein 1): experiment (PMID 32690901)
- KIT (KIT proto-oncogene, receptor tyrosine kinase): experiment (PMID 32690901)
